Organism: Homo sapiens
Source: Harmonizome dataset NURSA Protein-Protein Interactions
Set type: interacting protein
Association: protein-protein associations by co-occurrence of proteins in complexes recovered using IP-MS
Measurement: protein complex by immuno-precipitation followed by mass spectrometry

Genes (5):
C4A, PIK3CA, BLOC1S4, GNL3, CCDC25

Set: RAB3GAP1
RAB3 GTPase activating protein subunit 1 (catalytic). This gene encodes the catalytic subunit of a Rab GTPase activating protein. The encoded protein forms a heterodimer with a non-catalytic subunit to specifically regulate the activity of members of the Rab3 subfamily of small G proteins. This protein mediates the hydrolysis of GTP bound Rab3 to the GDP bound form. Mutations in this gene are associated with Warburg micro syndrome. Alternate splicing results in multiple transcript variants.[provided by RefSeq, Feb 2010] (NCBI Entrez Gene Database, 22930)
Link: http://www.ncbi.nlm.nih.gov/gene/22930
